Organism: Homo sapiens
Source: DisGeNET, all sources
Class: Diagnostic Procedure

Score 0.1 to 0.3 (35):
- ADRB1 (adrenoceptor beta 1)
- AMPD3 (adenosine monophosphate deaminase 3)
- APOH (apolipoprotein H)
- ATP2B1 (ATPase plasma membrane Ca2+ transporting 1)
- CACNB2 (calcium voltage-gated channel auxiliary subunit beta 2)
- CSK (C-terminal Src kinase)
- MECOM (MDS1 and EVI1 complex locus)
- EVX1 (even-skipped homeobox 1)
- FES (FES proto-oncogene, tyrosine kinase)
- GRB10 (growth factor receptor bound protein 10)
- GUCY1A1 (guanylate cyclase 1 soluble subunit alpha 1)
- HFE (homeostatic iron regulator)
- MTHFR (methylenetetrahydrofolate reductase)
- NPR3 (natriuretic peptide receptor 3)
- ATXN2 (ataxin 2)
- SIPA1 (signal-induced proliferation-associated 1)
- BAG6 (BAG cochaperone 6)
- SH2B3 (SH2B adaptor protein 3)
- PLCE1 (phospholipase C epsilon 1)
- CASZ1 (castor zinc finger 1)
- ULK4 (unc-51 like kinase 4)
- PLEKHG1 (pleckstrin homology and RhoGEF domain containing G1)
- SLC39A8 (solute carrier family 39 member 8)
- SETD7 (SET domain containing 7, histone lysine methyltransferase)
- ZNF831 (zinc finger protein 831)
- ARHGAP42 (Rho GTPase activating protein 42)
- PLEKHA7 (pleckstrin homology domain containing A7)
- CABCOCO1 (ciliary associated calcium binding coiled-coil 1)
- FBXL13 (F-box and leucine rich repeat protein 13)
- EHBP1L1 (EH domain binding protein 1 like 1)
- HECTD4 (HECT domain E3 ubiquitin protein ligase 4)
- HNRNPA1L3 (heterogeneous nuclear ribonucleoprotein A1 like 3)
- LINC01602 (long independently transcribed non-coding RNA 1602)
- LINC02398 (long independently transcribed non-coding RNA 2398)
- MECOM-AS1 (MECOM antisense RNA 1)

Disease: Diastolic blood pressure measurement
UMLS: C1305849
